Organism: Mus musculus
Source: Enrichr library KOMP2 Mouse Phenotypes 2022
Set type: genes associated with a phenotype
Resource: https://www.mousephenotype.org/

Genes (9):
Tmprss6 Pax5 Pdgfc Abcg8 Pepd Parp1 Nub1 Ube3c Bach2

Gene list: Immune System Phenotype (MP:0005387)
